MZ in dorsomedial frontal cortex
Homo sapiens, Harmonizome dataset Allen Brain Atlas Prenatal Human Brain Tissue Gene Expression Profiles

Set type: tissue
Association: gene-tissue associations by differential expression of gene across tissues
Measurement: gene expression by microarray

High expression (1288):
CSN3, INSIG1, OBSCN, HLA-DOB, SEPTIN4, OBSCN-AS1, ZNF665, TTC3, ZNF718, KRTAP12-1, LINC00342, NPIPB4, USP31, MICALL1, MAP3K13, NSD1, PKN1, LETR1, LRIT2, HOXC6, ZNF124, PRSS55, KATNBL1, SHANK1, NDUFAF2,
CAMSAP1, UHRF2, ELOVL6, ZNF92, CEP85L, SPMIP10, CBX3, FUT7, TENT4A, ZNF35, FLJ11292, GHDC, ZNF407, MAZ, LINC00619, WIZ, ZNF738, RAP2C, LOC646999, EXOC6, FPR2, ZNF493, KLHL9, SIPA1L3, NPIPA3,
ZNF444, MED13L, RPL6, B4GALNT4, IQCF2, GHRH, IL7, MTFR1, NPIPB8, EYA3, IL1B, RPL31P11, ZSCAN4, IPO5P1, ELANE, RPL17P50, TTBK1, USP15, GGN, MTHFR, NUMBL, RWDD1, LINC00294, BRD8, ZNF423,
RBM3, RABL6, LEF1-AS1, ZKSCAN8, PDCD2, RANBP9, FMR1NB, PRKG2, ZNF785, TRAF7, TDRD7, CTNNBIP1, LSS, ZNF33A, REPIN1, IQCN, NPIPB5, NPIPB15, MYO5A, ZNF555, ACAP3, MPRIP, PLEKHG7, MCM3AP, RNF180,
WFDC11, SHANK3, FBRSL1, CUX2, KREMEN1, MAGEA9, ANKRD28, SNORD81, NSMF, AK9, SYCP2L, ADAM8, DFFB, PACS2, TRAPPC6B, ALG13, RCVRN, DVL1, CCDC62, OR8K5, DIAPH1, TRAPPC10, MNT, LOC441666, PARD6G,
SSX5, TMEM120B, MCUR1, DDX52, EIF3J, AXIN1, MIR124-1HG, SYNM, MS4A1, JPH3, PLEKHG5, TSPYL6, UCP3, TEX35, LGALS4, SNAI3-AS1, FRMD8, ARL15, ZNF826P, TBC1D16, FAM225A, TAF4, ARHGAP28, REP15, PC,
OR52W1, CDK16, HMGA1, WTIP, RNF6, SAMD1, PFAS, CMTR2, RUFY2, SHPRH, PCNT, SYCP1, GARIN1A, CLDN6, PRKCZ, HIP1R, LRIF1, RAX, POU2F2, MAPKAPK5, SOX12, SNX30, FLJ31715, SF1, PCDHA9,
RTN2, PRTG, ZNF268, GPALPP1, CEP290, ITCH, KRABD2, ARSJ, ZNF675, SPEG, ZNF490, SRCAP, CCT6A2P, SNRNP48, EXOSC2, STK40, PPP2R3C, CD1E, TBX22, SSX9P, KIAA0408, ZNF853, CNBD1, SSUH2, EBF4,
FTCD, DMXL1, CIC, XAGE3, HYAL1, LOC389765, LOC440084, ADGRF3, CCL16, FCSK, DCTN4, HHLA2, CILP, JPX, NOXA1, MSRA, ZNF768, PSMA1, STAP1, ZNF492, ESRRA, NBPF1, STX2, MAP3K10, AGRN,
LINC00205, RPL35A, SHC3, AHCY, CLDN15, FLJ45248, SLC28A1, EIF5, MAGEB1, OR4F21, ENTREP3, LINC01003, GOLGA4, SPATA31D3, RPL31, NUDT3, PCAT4, VWA8, CARMN, HOXA7, S100A12, ZNF780A, ZNF708, VN1R1, PMPCB,
ZFC3H1, MCF2L, ENTR1P2, EEF1A1P9, ANKRD36C, HIF1A, PCDHB19P, ZFTA, BDP1, NPIPA5, ADAMTS10, REXO1L1P, ZNF431, ABCA10, GAS5, TSLIG1, MKNK2, SACK1H, SMCO2, ZNF733P, ARID1A, C10orf71, DSG1, EIF4EBP2, ZNF37BP,
SLC14A1, ZCRB1, DYRK1A, MUC16, RNF150, ZNF626, RAD23B, USP34, AKAP10, C11orf58, HMGN3-AS1, KMO, TSPEAR-AS2, DENND4B, SRM, FNIP1, USP29, NEK1, COA8, NXPE3, BAGE3, STYX, TMEM33, SSR4P1, VMO1,
KRT71, GPR132, PCDHB4, IL12A, FLJ45079, LOC100130071, DGKZ, SLC38A9, CROCCP3, NOP14-AS1, PCYT1B, ANKRD36BP2, OR5A2, SKIC3, WNT3, EEF1A2, MN1, LOC442113, VAMP4, OR9G1, IBTK, LOC100506282, NACAD, HOGA1, ZBTB41,
MBD3, YTHDC2, THAP5, HDAC4, SETD2, OR5D14, KRT31, MTCL2, WFDC5, DUSP28, LRP3, CAPN11, LOC100132658, RBM8A, NPAS1, PLAA, FCN3, LOC645752, TTC39C, NKTR, ICE1, LYG1, PHACTR1, TSTD2, RNPC3,
AARS2, KRTAP5-7, ZC3H6, PPP1R12C, MYH9, BTBD2, ZSWIM8, IDI1, APLNR, AMY2A, ACACA, TAF6, FYTTD1, AOC1, KDM6A, CAAP1, TBC1D13, LAMA5, RRN3P2, CLIC3, DNAJC6, OTOA, LOC100240734, PALM, PCDHGB3,
LGALS13, C1QTNF4, RIOK1, CRACD, AMY1B, MFN2, SPRED3, TSSK3, IZUMO1R, PRICKLE4, SCRIB, DPY19L1P1, HTR3D, KLF13, REDIC1, ANKRD24, AP1S2, ATP5F1EP2, REXO1, UGT2B11, ERC2-IT1, NHSL3, GFRA3, STMP1, KIF21A,
ZNF91, NR6A1, RSKR, RGSL1, LOC441124, ACAT2, CCSER1, ZNF100, GATAD2A, RB1CC1, NFAT5, TMEM97, LIPJ, POFUT1, SLC16A4, ZC3H11D, ZNF726, ARHGAP35, KRT6C, INIP, PML, PEX6, LOC100129852, ZNF138, UBE2O,
PHF6, PLXNB3, LOC283861, MED26, ARSB, ZNF382, LINC01000, WTAP, BCL2A1, TPGS1, ERCC6L2, RASSF2, DCAF15, TAB3, ZNF714, TULP4, IQSEC3, C20orf96, JPH4, S100P, MAP4K5, SBF1, SPTY2D1, CCAR1, EIF4G3,
C7orf57, PUM2, FAM167B, PYGO2, APC, MVD, CATSPERB, FASTKD2, SSBP4, KRT34, ZNF780B, ZNF732, PRSS54, MYO15B, LOC100132705, GTF3A, RAMP2, MYO5BP2, TMCO2, SH3PXD2B, WDR89, USP32P1, GATD1, TINAG, PNISR,
FIZ1, PLA2G2A, UTP14A, MUC6, ZNF510, LY9, LOC285074, NRIP2, BEND3, FAM221A, ATG3, ZNF43, FAM194C, RPS3A, GCNA, ZFAS1, AGBL2, SPATA45, ZNF254, KLRG1, SPAST, NLN, CES3, LINC00687, LOC554174,
AIM2, RAC3, LOC730110, OR2AG2, ZNF85, KIN, HAO2, LPGAT1, ANKRD26, KLF6, UBL4B, NSD2, RBP3, SLC39A10, STK32B, WFIKKN1, LUC7L3, TTC16, ZNF680, HLTF, NR2E3, NFYC-AS1, GOLGA8EP, P2RY14, PDXDC2P,
SH3BGRL, ATG5, HNRNPU, S100G, LRRC74B, BCL7B, PTPN2, LOC401913, SOST, DNAL4, TMEM51-AS1, VPS35L, DHCR24, LTK, TRIM28, UBA5, RNF182, AFG2A, PGBD2, KLHL17, COX7B, RBM15B, SSH1, SCD, ZNF322,
FNBP1L, TBL1XR1, PAXIP1-AS2, SYCP2, DACT3, BMS1P2, RAB39A, CAMLG, RPS21, TMEM245, TMEM126A, CARF, LOC401131, C10orf62, PPP1R14B, SETX, PSG11, PRODH, MYO19, ZNF730, CDKL3, PLGLB1, ZBTB24, TTTY6B, BTN2A1,
C8orf74, SPOPL, SLC7A5P2, MIA2, TIMM50, GGCT, GP1BB, TTYH3, FLJ42393, SENP7, PHF2, RPS24, DGCR8, MON2, CBFB, OR51G1, CCDC88A, TARS2, ZYX, MTSS2, NEXN-AS1, ALX4, WDR53, KRT33B, ZNF358,
ZNF681, RUSC1, FNDC4, SUPT16H, NYAP2, CCT6A, BMS1P1, ZNF440, CALN1, FAM228B, INTS6, ABCB10, AKAP9, CRH, IGDCC4, MPZL2, CCDC125, MTIF3, MMGT1, CDAN1, NSA2, COQ9, C1orf185, TBX6, CCDC97,
RPL26, ZNF880, DBF4B, DDA1, LDB3, RPL34, MASP2, RESF1, DNAI2, SH3TC2, G6PD, PDXDC1, TRPV3, RRN3P1, KRABD3, LOC728613, TSLIG2, RALGPS1, NOP58, ZNF737, CSNK1A1L, LINC00158, ZNF117, COG3, ZNF638,
LOC440311, VPS13C, MAMDC4, ROCK1, NLRP4, ZNF728, PRDM2, SMG1P1, TPRN, FRS3, RSAD1, CCDC112, SLC47A2, OR13F1, LOC728739, NRBP2, LINC00543, ASB9, CEP95, PPP2R5E, LRP12, ZNF112, RPL23, GLRX3, ICA1L,
IRAK1, ANKRD36B, SCP2D1-AS1, RELL1, DUSP8, MYO5B, LINC00261, ARMS2, BRD10, AKAP11, OTUD6B, PKP3, RAB43, RPS7, PNLIPRP2, EDNRA, LINC01011, RBBP4, PRR15, MBTD1, RPS18, CERCAM, CYP51A1, C20orf202, FBRS,
MSMO1, HCG18, RIPK3, SLK, PLPPR3, SEPTIN14, ATAD3C, SFPQ, SCGB1D1, ZNF56P, RHD, MIAT, ZNF468, CCDC68, NCBP3, LOC90834, PCNX2, KIAA1549L, ZNF628, MEX3D, ZNF761, PHF8, GOLGA2P10, LOC442293, RPL23AP32,
SRPK1, TTLL10, ZNF66, ANGEL2, RGS11, RBM18, MIR9-2HG, SEMA3G, ZNF454, KLF12, NKAPD1, DXO, SPIRE2, JMY, CBR4, MCTP1, CEP350, RWDD4, ADAMTS13, HSF1, HIVEP1, HAMP, PRKG1, MGAT3, LOC642943,
VPS37D, C6orf132, RFX7, ZNF33B, DKK4, ENTR1, IQCF5, DNAH17, RBM14, ZNF141, TASOR2, AVIL, CDC7, EXOC4, RERGL, COMMD6, ZNF208, SLC6A17, PGK2, CCDC85C, HRH4, LOC440461, LOC100190986, SLC12A6, KCNK2,
GSR, RBBP4P1, DDX46, PPP1R12B, ZNF479, ARHGEF35, TAL2, ITSN2, DSPP, NPHS2, SEPTIN7P2, UQCRHP2, NMRK1, CCDC73, KNDC1, PDE10A, ORM2, RPS6KB1, MLLT6, PRKDC, ZNF600, BIRC6, PRSS23, PFDN4, TMCC2,
ACSM2A, SERPINF2, LOC646670, H2BW4P, SCGB1D2, CIMAP1B, GJC2, MCRIP2, SLFN5, FBXW12, DTX4, OGDH, LOC157562, LDLR, NCOR1, NTF3, BRWD1, LOC100131479, SMAD7, ZBTB8OSP1, GPLD1, SYCP3, ZNF962P, LARP1B, EMID1,
ZNF101, NOP53, RUNX3, SLAIN2, PPA1, KCMF1, ARHGAP33, PABPC4, DCAKD, ATF7IP, PROX1, CCDC7, CD177, PELI2, LINC02249, BTNL2, ZNF676, LOC100133299, CSPG4P2Y, OLAH, LYST, HMGCS1, NOL6, IPO5, ANK1,
THAP2, LARGE1, ZNF326, AFAP1, SRSF10, CAPN15, ASPRV1, NFIX, ITGA10, ZBTB39, RAB3IL1, MARCHF10, MS4A15, CEP57, JAML, SLF2, VPS9D1, FAM3D, ARID4B, IGF1, PER2, LPIN1, GPATCH2L, AP2A1, MAFK,
HNRNPDL, HS6ST1, PHF12, PHF1, GLB1L2, SRRM3, RINT1, RBCK1, CYP20A1, SHC4, SNTN, PCDHGA8, LOC283701, SLC35E2B, INPP5E, CNKSR3, SLC35D4, C2CD4C, AFF4, TBC1D15, B3GNT5, TRIP12, LINC02873, PTPRO, POGZ,
RHBDL2, CKMT2, VN1R64P, LOC100272216, ZNF595, CRAMP1, HOXB6, CFP, KCTD5, FAM78A, TIA1, MTRR, ORM1, ZNF736, ZNF837, ZNF813, ZNF302, FEZ2, NME2, TEX19, PRSS27, JMJD1C-AS1, LINC01102, GUF1, SMYD2,
CHRNB1, C1orf54, TFRC, ARL4C, NDP, ZDHHC21, POM121L8P, UQCRBP1, FCF1, MGAT5, LSM5, OTUD3, ZP2, DCP2, CCDC144A, STARD7-AS1, CROCCP2, TRMT10A, ATP8B1, SERPINA6, KERA, ZBTB47, NOA1, LRRFIP1, OR11H1,
ZNF557, GMCL2, EXOC5, CHIA, LINC00304, ZNF429, RPL21, GNAT1, LRRC37A4P, IDO1, DLGAP2, PANX2, PTGFR, NCLN, SASS6, CHD6, POLRMT, METTL24, LINS1, ARGLU1, LRRC24, RABGAP1, ASMTL-AS1, MARK4, SPATS1,
SNORD14E, MBOAT2, NOL9, MICAL1, LOC100133150, SEMA6B, ZNRF2, RGS5, INO80B, OSCAR, C5orf47, ZNF425, YBX3, FDFT1, ZMIZ2, PMS2, GGT6, NTN4, MTA1, PLPPR4, RSPO1, OIP5-AS1, CH25H, SND1-IT1, CYP1B1-AS1,
REM2, ELK4, GDI2, SPANXN3, SLC38A11, ACSL5, CD19, ZGRF1, RICTOR, PLEKHM1, CSNK1A1, ZNF562, TIGD4, WNK1, ACP4, OR2D2, FRG2, POLE3, ETV6, SERPINA3, WASHC2C, FUT4, WDR7, EP300, TRIM67,
TMEM86B, NUP188, TPRKB, FBXO41, EMCN, LOC619427, CCDC154, TXNL1, POLR2A, ZNF519, HTR3C, FOXL1, KIR3DL1, GRIN2C, RASGRP3, CIBAR1, VASH1, TMEM200C, EPC1, MEP1A, TOP1P2, GNGT2, PGCKA1, SCT, HECTD1,
SIKE1, UBE2Q2P1, AGO1, IL17D, TPCN2, ZNF721, NAIP, TRAF1, LIMD2, DBIL5P, ST7L, XPNPEP3, AGRP, UBN1, DGKE, UBASH3B, NFYB, ZNF57, HSD11B1, TRIM3, VSTM2L, B3GAT1, BEAN1, FAM133B, CLEC2B,
ZCCHC10, OTUD6A, OR5H1, SCG3, VASH2, FAM131B, ZNF696, UEVLD, STRBP, RPS8, OR51E1, FAM117B, OR1N1, PPFIA1, MAP3K9, PRRC2B, FAM228A, CCP110, USP32P2, BCLAF3, GIT1, MAGI2, IKZF4, AADACL4, CAPN8,
HIVEP3, TMEM183A, PMS1, LAD1, MIB2, LRRC27, RANBP10, TMEM105, FAM120AOS, IFNL1, LOC646626, DNAJC5B, RNF157, KCTD20, ZNF99, CBFA2T3, TNNI1, TOMM7, FGD4, SPMAP2, HDGFL3, ZBTB44, PHF20L1, PPP1R18, ZNF527,
TIPE3, HRC, KMT2C, CACNB3, LRRN1, KIAA1210, DERL3, SELE, SMAD2, GOLGA8O, IFT88, UMOD, UPK2, C6orf15, RFPL3S, GCSH, OR2L2, ZNF597, LOC284412, BTBD7, SLC10A1, ZG16, AGER, GSTA3, COXFA4L2,
CAPS, TRIM71, ZNF419, ASB15, ZNF800, CICP26, ERVW-1, NKX2-8, ZNF121, PDX1, PLEKHH1, PRSS8, MGAT5B, FOXK1, MED17, SMCHD1, TMEM135, USH1C, MAK, EIF3A, SLC7A1, ZMIZ1, TMEM64, DYRK1B, MCM3AP-AS1,
WBP1, RGS12, UBE3C, WNT11, ZCCHC14, MEOX1, HSD17B12, SS18, CTRL, FAM215A, CYP27C1, MRPS35, ODAM, SLC67A1-AS, CEP44, SPTAN1, SDK1, VPS29, PPIAL4A, PHF20, CRYZL1, EVI5L, SLC25A25, PACS1, DCAF12L2,
IGLON5, RNF19A, PPP4R3A, ILF3, CEBPZ, NME2P1, RGPD1, ALX1, SLCO1B1, ERMN, SERINC4, LINC02897, LRRC3, RPL17, TCEAL8, AGAP2-AS1, TRMT61B, OR2T6, IL10, ZMYND11, GPATCH8, TAF13, MASP1, UBXN2B, GHRLOS,
TAL1, UQCRH, C8A, KRTAP4-2, USP30-AS1, RALGAPB, SAMD4B, HTRA3, PDCD1, WEE2-AS1, ZC3H7B, PPP1R3F, SLC35G5, TMEM132A, RGS9BP, MATN4, IFNA16, SLC26A1, TMEM170B, SLTM, USP22, UBE2Q2, ADCY4, CIDEB, PROS1,
POM121L1P, LOC100288860, TUBGCP6, SCIMP, SEMA7A, PLPP4, LRRC46, LOC646903, C12orf60, FLJ40712, SP3, CMPK1, RPL10, LRRC3C, PPBPP1, DBT, CCBE1, FBXO11, ZNF573, LOC284912, TBC1D17, THAP12, SQLE, MAP3K6, ZNF829,
NFKBIZ, CASP2, SC5D, MCM9, CIROZ, CACYBP, GAB4, MACF1, RBM12, STAP2, MCTP2, SLC25A31, MYO1H

Genes (326):
NTSR2, GANC, TNFSF4, SUPT20HL1, USH1G, DNAJC11, ACADS, SLC9A7, MPO, EMC1, RHEBL1, ECEL1, NALCN, ARRDC2, CHRNB4, AWAT2, LOC100131315, BHMT, PTGR1, ARHGAP30, C6orf141, BSPRY, KRTAP10-7, DNAH1, ZNF713,
ZFYVE21, OCLN, NUP62CL, COL28A1, IRF1, PTPRQ, LTB, KCNA10, TCN1, ZNF436-AS1, FHL5, STIMATE, PCYT1A, ANKRD13C-DT, ABCB11, AIRE, SIX3, CNN1, CD5, SGCZ, TLE4, PARS2, CLEC1A, HSD11B2, SCIN,
DEFB130A, BICDL2, TEX264, YJU2B, LGALS7B, NATD1, CIITA, SAG, INO80C, NAT8B, PRRG3, SYNE3, AMN, C5orf52, BCAP31, ADM5, LOC100132249, ZNF18, PCK2, DNAJA3, SPRING1, MECR, REG1CP, C1QTNF12, HTR1D,
PCDHGC4, LY75, FAM162A, LAMP1, EGR4, IQCK, DMRT1, ZNF677, CNST, PLA1A, GAL3ST2, HSF2BP, GOLT1A, LINC00339, PRPH2, CTPS2, UCMA, DHRS7B, TRPC2, SLC38A8, DEFA5, TRAM2, DHRS2, RFPL4B, ZNF331,
GBA3, STX17, CDH20, PRR22, ABL1, LOC100131360, LOC644450, TNNI2, PTRH1, DPPA3P2, OR2K2, ADGRF2P, HMGCL, NOL10, IFITM10, RNLS, OR2A12, LCE3B, TMEM253, MAPK8, TFAP2E, D2HGDH, BDKRB1, TBX21, IL2RG,
CDK15, NDRG4, DNAAF10, SPTLC1, AMZ1, CRB2, PRDX6, BEST1, IFIT3, SSH2, BRS3, MYO3B, HCG26, SYNGR2, CTAGE6, KLHL31, EPN1, PDIA3, FTH1P14, MARCHF8, MRPL17, SYAP1, CAMP, PAX9, ZSCAN1,
KCTD2, GJA8, MAP3K8, SPTA1, ANKRD7, LILRB3, TDO2, PDCD6, MAP2K1, DISP1, PDHB, SLC52A2, TXNDC11, MEOX2, DNAAF1, NDUFAF1, DPP4, GPHA2, MARCHF1, SESN3, CEACAM4, FERMT3, KCNJ1, VIPR1, LRRC37A17P,
TEX46, CT45A1, MAGIX, HTRA4, AIFM3, MIDN, GLP2R, CFAP73, CXCL17, NAT14, LRRC43, CNTNAP3P2, SRSF5, ZNF252P-AS1, FOXRED1, CTSF, PTPRA, COPS8, CCIN, STAB2, TGFB1, SGTA, TMEM179B, PDIA3P1, MBOAT4,
PLD2, NBPF4, HLA-DQB1, OR5M9, MTFP1, SAXO5, ROPN1B, DIO3, PCED1A, AKNAD1, IKZF2, COMP, RUNX1-IT1, NAXD, GLYATL1, UCP2, NTPCR, WNT2B, PEX11G, OPA3, SPNS1, ROR2, RDM1, RND1, HIP1,
MAN1B1-DT, PKDREJ, HSD17B14, DRP2, GBA1LP, PIAS1, KLK10, DHTKD1, TUBAL3, TREML2, ALB, OXTR, CNNM3, PRSS33, GJB6, NAA38, DEFB124, PIGV, CRISPLD2, SELENOV, DERL1, GALNT6, MRPL55, P2RX6P, SLC5A1,
ACAD9, ZNF584, HOXA-AS2, GRN, FLT3, PTPRU, HDDC3, RAD51AP2, ITLN1, TSPYL4, CD36, ZMPSTE24, OR7E91P, MRPS17, ZNF74, TMEM17, FAF2, TPI1P2, STIM1, OSTN, TCEA2, SLAMF6, ECH1, PSORS1C1, TC2N,
CDC25C, APP, LNPK, RAB11FIP1, EDC3, NUDT16L2P, GP9, FAM177B, NPBWR2, WDR77, HGF, SLC35D1, MLLT1, H2AC19, LLGL1, SPATA13, PNPO, DUSP9, DYDC1, CTSB, SHOX, HCG22, COLGALT1, SPEF1, NR1D1,
COL22A1, C16orf95, CLEC18A, TRIM17, PLOD3, ZFP14, KRABD5, KRT74, PPP2R2A, PGM5, RFC2, LINC03122, S1PR3, PAAF1, ADI1, FBXL16, FNDC1, CRMA, LOC642661, CFHR5, BLZF1, GBA1, DNASE2B, SMU1, OSMR,
SFRP5
